Organism: Mus musculus (genes given as human orthologs)
Source: Harmonizome dataset MPO Gene-Phenotype Associations
Set type: phenotype
Association: gene-phenotype associations from phenotyping studies of knockout mice
Measurement: association by various assays depending on phenotype

Genes (1):
- CNTN1 (contactin 1)

Set: abnormal cerebellar golgi cell morphology
any structural anomaly of the population of large inhibitory GABAergic interneurons found in the cerebellar internal granule layer which act by altering the mossy fibre - granule cell synapse; the main synapse made by these cells is a synapse onto the mossy fibre - granule cell excitatory synapse in a glomerulus, which is composed of the mossy fibre terminal, granule cell dendrites, and golgi terminal and is enclosed by a glial coat (Mammalian Phenotype Ontology, MP_0009512)
Link: http://www.informatics.jax.org/searches/Phat.cgi?id=MP:0009512
